Relations of Homo sapiens MYEF2 in curated interaction databases, through Pathway Commons

MYEF2 interacts with ACTN4 (IntAct/BioGRID) [PMID 26496610]; ADNP2 (IntAct/BioGRID) [PMID 26496610]; AGR2 (BioGRID) [PMID 30575818]; AR (BioGRID) [PMID 35785414]; ATG16L1 (BioGRID) [PMID 30196744]; ATP6AP1 (IntAct/BioGRID) [PMID 26496610]; ATXN1 (BioGRID) [PMID 17646162]; BCAR1 (BioGRID) [PMID 33001583]; BMI1 (BioGRID) [PMID 24457600]; BRD1 (BioGRID) [PMID 31753913]; CDK19 (BioGRID) [PMID 22939629]; CEP63 (IntAct) [PMID 35709258]; CFTR (IntAct) [PMID 36012204]; COG8 (IntAct/BioGRID) [PMID 25416956]; COPB2 (BioGRID) [PMID 35271311]; CUL7 (BioGRID) [PMID 24711643]; CYLD (BioGRID) [PMID 31067453]; DDRGK1 (BioGRID) [PMID 32807901]; EED (BioGRID) [PMID 24457600]; ERLIN1 (IntAct/BioGRID) [PMID 26496610]; ERP29 (BioGRID) [PMID 35831314]; ESR1 (IntAct/BioGRID) [PMID 31527615]; ESR2 (BioGRID) [PMID 29509190]; EXO1 (IntAct/BioGRID) [PMID 26496610]; EZH2 (BioGRID) [PMID 36517590].
MYEF2 interacts with FLOT1 (IntAct/BioGRID) [PMID 26496610]; FLOT2 (IntAct/BioGRID) [PMID 26496610]; FOXH1 (IntAct/BioGRID) [PMID 25609649]; FOXI2 (IntAct/BioGRID) [PMID 25609649]; GMPS (BioGRID) [PMID 35831314]; GOLGA2 (IntAct/BioGRID) [PMID 25416956, 32296183]; GPATCH4 (IntAct/BioGRID) [PMID 28514442]; HDAC5 (BioGRID) [PMID 15111488]; HNRNPA1 (BioGRID) [PMID 34079125]; HNRNPD (IntAct/BioGRID) [PMID 26496610]; HNRNPM (IntAct/BioGRID) [PMID 26496610]; IL17B (BioGRID) [PMID 33961781]; KIDINS220 (IntAct/BioGRID) [PMID 26496610]; LAMB3 (IntAct/BioGRID) [PMID 26496610]; LIN28A (IntAct) [PMID 34816099]; LNX1 (IntAct/BioGRID) [PMID 32296183]; LYAR (BioGRID) [PMID 33961781]; MAGEB2 (BioGRID) [PMID 33961781]; MAPK14 (BioGRID) [PMID 15111488]; MAPT (IntAct) [PMID 35063084]; MATR3 (BioGRID) [PMID 29511296]; MICU2 (BioGRID) [PMID 35831314]; MIR128-2 (BioGRID) [PMID 28431233]; MIR141 (BioGRID) [PMID 28431233]; MIR15A (BioGRID) [PMID 28431233].
MYEF2 interacts with MIR17 (BioGRID) [PMID 28431233]; MIR19B1 (BioGRID) [PMID 28431233]; MIR19B2 (BioGRID) [PMID 28431233]; MIR200A (BioGRID) [PMID 28431233]; MIR20A (BioGRID) [PMID 28431233]; MIR20B (BioGRID) [PMID 28431233]; MIR21 (BioGRID) [PMID 28431233]; MIR221 (BioGRID) [PMID 28431233]; MIR25 (BioGRID) [PMID 28431233]; MIR29B1 (BioGRID) [PMID 28431233]; MIR29B2 (BioGRID) [PMID 28431233]; MIR29C (BioGRID) [PMID 28431233]; MIR31 (BioGRID) [PMID 28431233]; MIR34A (BioGRID) [PMID 28431233]; MIR34B (BioGRID) [PMID 28431233]; MIR363 (BioGRID) [PMID 28431233]; MIR429 (BioGRID) [PMID 28431233]; MIR9-1 (BioGRID) [PMID 28431233]; MIR9-2 (BioGRID) [PMID 28431233]; MIR93 (BioGRID) [PMID 28431233]; MIRLET7A3 (BioGRID) [PMID 28431233]; MIRLET7B (BioGRID) [PMID 28431233]; MIRLET7D (BioGRID) [PMID 28431233]; MIRLET7E (BioGRID) [PMID 28431233]; MIRLET7F1 (BioGRID) [PMID 28431233].
MYEF2 interacts with MIRLET7G (BioGRID) [PMID 28431233]; MIRLET7I (BioGRID) [PMID 28431233]; MYBBP1A (BioGRID) [PMID 33961781]; MYC (BioGRID) [PMID 29467282]; MYCN (BioGRID) [PMID 35013218]; NFKBID (IntAct/BioGRID) [PMID 32296183]; NKAP (IntAct/BioGRID) [PMID 26496610]; NR3C1 (BioGRID) [PMID 31182584]; NSUN4 (IntAct/BioGRID) [PMID 26496610]; NTRK1 (BioGRID) [PMID 25921289]; NUP35 (BioGRID) [PMID 32344865]; OBSL1 (BioGRID) [PMID 24711643]; OGT (BioGRID) [PMID 32994395]; OIP5 (IntAct/BioGRID) [PMID 32296183]; PHIP (BioGRID) [PMID 31753913]; PLEKHG4 (IntAct/BioGRID) [PMID 32296183]; PLPBP (BioGRID) [PMID 26344197]; PPARGC1A (BioGRID) [PMID 15111488]; PRKRA (BioGRID) [PMID 33961781]; PRMT5 (IntAct/BioGRID) [PMID 26496610]; PRNP (BioGRID) [PMID 36543142]; PRPF40B (IntAct/BioGRID) [PMID 26496610]; PYHIN1 (BioGRID) [PMID 28077445]; RAB35 (BioGRID) [PMID 35831314]; RBM39 (BioGRID) [PMID 28302793].
MYEF2 interacts with RBM4B (IntAct/BioGRID) [PMID 26186194, 28514442, 33961781]; RC3H2 (BioGRID) [PMID 30209976]; RNF113A (BioGRID) [PMID 35819319]; RNF2 (BioGRID) [PMID 24457600]; RPL14 (BioGRID) [PMID 26186194]; RPL36 (BioGRID) [PMID 33961781]; RPL37A (IntAct/BioGRID) [PMID 28514442, 33961781]; RPLP0 (BioGRID) [PMID 33961781]; RPS6 (BioGRID) [PMID 33961781]; SCLT1 (IntAct/BioGRID) [PMID 26638075]; SERPINB13 (BioGRID) [PMID 35831314]; SFXN1 (IntAct/BioGRID) [PMID 26496610]; SIRT6 (BioGRID) [PMID 34244565]; SIRT7 (BioGRID) [PMID 22586326]; SMARCA4 (BioGRID) [PMID 15870273, 16424906]; SNCA (BioGRID) [PMID 36634849]; SNRNP70 (BioGRID) [PMID 29802200]; SOX2 (IntAct/BioGRID) [PMID 21532573, 23667531, 34732716]; SP100 (BioGRID) [PMID 31753913]; STOML2 (IntAct/BioGRID) [PMID 26496610]; STX12 (IntAct/BioGRID) [PMID 30021884]; STX3 (IntAct/BioGRID) [PMID 26496610]; TADA2A (BioGRID) [PMID 20508642]; TAF1 (BioGRID) [PMID 31753913]; TEX11 (IntAct/BioGRID) [PMID 25416956].
MYEF2 interacts with TRAF1 (IntAct/BioGRID) [PMID 25416956]; TRIM23 (IntAct/BioGRID) [PMID 32296183]; TRIM67 (BioGRID) [PMID 36215168]; TUB (BioGRID) [PMID 33961781]; ZC3H18 (BioGRID) [PMID 29298432]; ZNRD2 (IntAct/BioGRID) [PMID 26496610]; ZRANB1 (IntAct/BioGRID) [PMID 32296183].